Organism: Rattus norvegicus
Source: Gene Ontology annotations
Aspect: biological process
Evidence codes: ISO sequence orthology

Genes annotated directly (2):
- Tgm4 (transglutaminase 4): acts upstream of or within, ISO
- Serpine2 (serpin family E member 2): acts upstream of or within, ISO

GO term: mating plug formation
The deposition of a plug of sperm or other gelatinous material into the opening of the vulva by a male at the termination of copulation. Probably acts to prevent subsequent matings by other males.
Identifier: GO:0042628
Synonyms: copulatory plug biosynthesis; copulatory plug deposition; copulatory plug formation; mating plug deposition
Parent terms: is a reproductive process; part of insemination
